Organism: Homo sapiens
Source: Harmonizome
Statements describing functions of genes distilled from biomedical publications

taar1: DRD2, TAAR1, TAAR2
schedule: AKT1, BRAF, IL4, KDR, MIR21, TNF
mefv: IL1B, MEFV, NLRP3, TLR4, TNFRSF1A
  Mediterranean fever. This gene encodes a protein, also known as pyrin or marenostrin, that is an important modulator of innate immunity. Mutations in this gene are associated with Mediterranean fever, a hereditary periodic fever syndrome. [provided by RefSeq, Jul 2008] (NCBI Entrez Gene Database, 4210)
ccdc39: CCDC39, CCDC40
  coiled-coil domain containing 39. The protein encoded by this gene is involved in the motility of cilia and flagella. The encoded protein is essential for the assembly of dynein regulatory and inner dynein arm complexes, which regulate ciliary beat. Defects in this gene are a cause of primary ciliary dyskinesia type 14 (CILD14). [provided by RefSeq, Jul 2011] (NCBI Entrez Gene Database, 339829)
xp5: LCE2B, LCE3D
tfiiealpha: GTF2E1, GTF2H4, TP53
lxrsrebp1c: SREBF1, SULT2B1
mekk23mek5erk5: BIRC2, MAP2K5, MAP3K2, MAP3K3, MAPK7, XIAP
siva: MEFV, PMP22, SIVA1, TCAP
fdx1: FDX1, FDXR
  ferredoxin 1. This gene encodes a small iron-sulfur protein that transfers electrons from NADPH through ferredoxin reductase to mitochondrial cytochrome P450, involved in steroid, vitamin D, and bile acid metabolism. Pseudogenes of this functional gene are found on chromosomes 20 and 21. [provided by RefSeq, Aug 2011] (NCBI Entrez Gene Database, 2230)
abi2: ABI1, ABI2, ABI3, ABL1, KMT2A, WASF1
  abl-interactor 2.  (NCBI Entrez Gene Database, 10152)
d65y: RAG1, RAG2
hucct1: CEBPB, GRB2, MIR376C, TPM1
tfamindependent: PHB1, TFAM
smc6: NSMCE2, SMC5, SMC6
  structural maintenance of chromosomes 6.  (NCBI Entrez Gene Database, 79677)
tfviia: F3, F7
telethonin: KCNE1, SCN5A, SIVA1, TCAP, TTN
vps25: CHMP6, VPS25
  vacuolar protein sorting 25 homolog (S. cerevisiae). This gene encodes a protein that is a subunit of the endosomal sorting complex required for transport II (ESCRT-II). This protein complex functions in sorting of ubiquitinated membrane proteins during endocytosis. A pseudogene of this gene is present on chromosome 1. [provided by RefSeq, Jul 2013] (NCBI Entrez Gene Database, 84313)
apobec3h: APOBEC3A, APOBEC3B, APOBEC3C, APOBEC3F, APOBEC3G, APOBEC3H
nccit: ELF3, NANOG, POU5F1
bbs9: BBS9, BMP2
  Bardet-Biedl syndrome 9. This gene is downregulated by parathyroid hormone in osteoblastic cells, and therefore, is thought to be involved in parathyroid hormone action in bones. The exact function of this gene has not yet been determined. Alternatively spliced transcript variants encoding different isoforms have been identified. [provided by RefSeq, Jul 2008] (NCBI Entrez Gene Database, 27241)
sprr3: PPL, SCEL, SPRR3
  small proline-rich protein 3.  (NCBI Entrez Gene Database, 6707)
xxiii: COL18A1, COL23A1
pyroptosome: AIM2, MEFV, PSTPIP1, PYCARD
lrrc26: KCNMB2, KCNMB4, LRRC26
  leucine rich repeat containing 26.  (NCBI Entrez Gene Database, 389816)
cyfip1: CAMK4, CYFIP1, NIPA1, NIPA2, TUBGCP5
  cytoplasmic FMR1 interacting protein 1.  (NCBI Entrez Gene Database, 23191)
tfpar2: F2RL1, F3
wolffparkinsonwhite: BMP2, LAMP2, NKX2-5, PRKAG2
saponin: DNMT1, SOCS2
  A glycoside that is a compound containing one or more hydrophilic glycoside moieties combined with a lipophilic triterpenoid or steroid derivative. Found in particular abundance in plant species. (Chemical Entities of Biological Interest Ontology, CHEBI_26605)
xylitol: MIOX, SORD

Collection: GeneRIF Biological Term Annotations
